Organism: Homo sapiens
Source: Enrichr library Rummagene kinases
Set type: gene sets mined from supplementary tables of open-access papers
Resource: https://rummagene.com/

Genes (230):
YPEL1, TBC1D1, HBP1, DOCK8, AASS, SLC38A11, TMEM108, THSD7B, AKT3, EPHA4, IL1RAPL1, TOX2, MAX, L3MBTL4, ABCA5, UBAP1, TSC22D1, CARMIL1, HP1BP3, PER1, ATP10D, SCN7A, PRLR, MAML3, SERTAD2,
RORA, DOCK4, PPP1CB, PTPN14, SLC4A7, RFTN2, GLDN, LRRC37B, GPC6, TASOR, KIF13A, NFASC, WWOX, PLCB1, VCL, SPARCL1, TUBA1C, LRRC37A2, TENT4B, ECHDC2, PCDH9, MAP7D3, HSPG2, NPPA, EGFR,
BTBD8, REPS2, FILIP1, NCOA3, DIP2C, ZNF704, N4BP2L1, KLHL36, DENND3, PTPRG, EVA1C, KAT6B, ANKMY1, SPSB1, IGF1R, ARL15, TBL1X, CLASP1, TSPAN5, ST8SIA6, MED13L, FOXO3, MYO1E, XKR6, IQCB1,
PLPP3, DTNA, MAN1A1, FKBP5, NTRK3, PBX3, TFDP2, MYH11, LRRC37A, TCF7L2, MB, CDK14, RANBP3L, CTDSPL, ARID5B, BAIAP2L2, RGS7BP, PTPN13, EIF1AY, FSTL4, SAMHD1, EIF1AX, HIP1, ATP10A, TBL1Y,
BICC1, CEP350, PRICKLE2, CRIM1, GRB10, KLF12, AFF2, NIBAN1, ERBB4, BACH2, TPM1, SUSD5, PWWP3B, HIRA, OXCT1, ARHGAP24, AKAP6, CACHD1, CRTC3, NEXN, LNPEP, ANKRD33B, KALRN, ELF1, DOCK9,
LAMB1, CACNA1A, TIPARP, DGKG, NCOA2, PLXDC2, ZFAND5, HAPLN2, ITGA8, SUGCT, RCAN2, DMTF1, RNF115, NTRK2, AFF3, NDRG3, EPS15, SLC35F1, AFF1, CEP112, SCN9A, SLC39A11, ELN, PRKAR1B, MYO1D,
HBA2, ARGLU1, ADARB2, ANK2, TNIP1, KDM3A, NFIA, RASAL2, ZFHX3, CLMN, FOXO1, SLC6A1, MYL2, SRGAP1, TPCN1, RAPGEF5, EVL, PRKCE, KCNB1, BCL2, CCDC3, MTSS1, MARCHF3, LDB3, ULK2,
SLBP, ATOSA, CAT, MXD4, LHFPL1, TMEM51, RASSF4, TNS3, SHOC1, RNF180, CERS6, PYROXD2, ASAP1, RALGAPA2, XYLT1, KCNAB1, GRIN2A, PRRG4, AHDC1, DST, MOB3B, LPP, ERO1B, SWAP70, CCDC171,
TMTC1, CCND3, NCKIPSD, ZBTB16, CABP1, PIP4K2A, ST6GAL1, IRAK3, RFC3, PLD5, MERTK, MYOCD, ARHGEF7, MEF2D, LAMA3, KLHL24, ADAM33, ALDH6A1, MAP2K6, TMC7, HBA1, KCNQ3, PTEN, LRRC37A3, FAXDC2,
SCN3A, FBXO32, PARD3B, ARHGAP10, SCRG1

Set: PMC9528698-NIHMS1835045-supplement-Supp Table 27 9.xlsx-TTN control-Gene TTN
Study: PMC9528698
